Organism: Caenorhabditis elegans
Source: Alliance of Genome Resources disease annotations
Evidence codes: IEA electronic annotation

Associated genes (3):
- ucr-2.3 (Peptidase M16 N-terminal domain-containing protein): implicated via orthology, IEA based on UQCRC2 (Hsa)
- ucr-2.2 (Peptidase M16 N-terminal domain-containing protein): implicated via orthology, IEA based on UQCRC2 (Hsa)
- ucr-2.1 (Peptidase_M16 domain-containing protein): implicated via orthology, IEA based on UQCRC2 (Hsa)

Disease: mitochondrial complex III deficiency nuclear type 5
A mitochondrial complex III deficiency characterized by neonatal onset of severe metabolic acidosis associated with hyperammonemia and hypoglycemia and that has material basis in homozygous mutation in the UQCRC2 gene on chromosome 16p12.
Identifier: DOID:0080114
Synonyms: MC3DN5; UQCRC2-RELATED CONDITION
Parent terms: is a mitochondrial complex III deficiency
